Organism: Homo sapiens
Source: Harmonizome dataset COMPARTMENTS Text-mining Protein Localization Evidence Scores
Set type: cellular component
Association: protein-cellular component associations from automated text-mining of biomedical literature
Measurement: association by text-mining

Genes (12):
- KRTCAP2 (keratinocyte associated protein 2)
- RPN2 (ribophorin II)
- STT3A (STT3 oligosaccharyltransferase complex catalytic subunit A)
- DDOST (dolichyl-diphosphooligosaccharide--protein glycosyltransferase non-catalytic subunit)
- OSTC (oligosaccharyltransferase complex non-catalytic subunit)
- RPN1 (ribophorin I)
- PPP1R14A (protein phosphatase 1 regulatory inhibitor subunit 14A)
- MUC2 (mucin 2, oligomeric mucus/gel-forming)
- MTTP (microsomal triglyceride transfer protein)
- HSPA5 (heat shock protein family A (Hsp70) member 5)
- APOB (apolipoprotein B)
- HSPA4 (heat shock protein family A (Hsp70) member 4)

Gene list: rough endoplasmic reticulum lumen
The volume enclosed by the membranes of the rough endoplasmic reticulum. (Gene Ontology, GO_0048237)
